negative regulation of hepatocyte growth factor receptor signaling pathway (GO:1902203)
Mus musculus, miEAA, GO Annotations indirect mature

microRNAs (1):
- mmu-miR-511-3p
